Disease: myofascial pain syndrome
Species: Xenopus tropicalis
Database: Alliance of Genome Resources disease annotations
Description: Muscular pain in numerous body regions that can be reproduced by pressure on TRIGGER POINTS, localized hardenings in skeletal muscle tissue. Pain is referred to a location distant from the trigger points. A prime example is the TEMPOROMANDIBULAR JOINT DYSFUNCTION SYNDROME.
Identifier: DOID:431
Synonyms: myofascial pain syndromes; Myofascial Trigger Point Pain
Parent terms: is a muscular disease; is a syndrome; is a myopathy
Evidence codes: IEA electronic annotation

Associated genes (3):
- fcgr1b (Fc gamma receptor Ib): implicated via orthology, IEA based on Fcgr3a (Rno)
- ngf (nerve growth factor): marker via orthology, IEA based on Ngf (Rno)
- ntrk1 (neurotrophic receptor tyrosine kinase 1): implicated via orthology, IEA based on Ntrk1 (Rno)
